Organism: Arabidopsis thaliana
Source: Gene Ontology annotations
Aspect: molecular function
Evidence codes: IBA biological aspect of ancestor; IEA electronic annotation

Genes annotated directly (4):
- AMSH3 (associated molecule with the SH3 domain of STAM 3): enables, IEA
- AMSH2 (associated molecule with the SH3 domain of STAM 2): enables, IEA
- OTLD1 (OTU-like cysteine protease family protein): enables, IBA
- AMSH1 (associated molecule with the SH3 domain of STAM 1): enables, IEA

GO term: K63-linked deubiquitinase activity
Hydrolysis of a ubiquitin unit from a ubiquitinated protein linked via the Lys63 residue of ubiquitin.
Identifier: GO:0061578
Synonyms: K63-specific deubiquitinase activity; Lys63-specific deubiquitinase activity
Parent terms: is a deubiquitinase activity
